Gene list: ANKLE2
Species: Homo sapiens
Database: Harmonizome dataset Pathway Commons Protein-Protein Interactions
Description: ankyrin repeat and LEM domain containing 2. This gene encodes a member of the LEM family of inner nuclear membrane proteins. The encoded protein functions as a mitotic regulator through postmitotic formation of the nuclear envelope. Mutations in this gene cause morphology defects in the nuclear envelope and BAF hyperphosphorylation. [provided by RefSeq, Mar 2014] (NCBI Entrez Gene Database, 23141)
Link: http://www.ncbi.nlm.nih.gov/gene/23141
Set type: interacting protein
Association: protein-protein associations from low-throughput or high-throughput protein-protein interaction data
Measurement: association by data aggregation

Genes (45):
- BANF1 (barrier to autointegration nuclear assembly factor 1)
- CCT2 (chaperonin containing TCP1 subunit 2)
- CCT3 (chaperonin containing TCP1 subunit 3)
- CCT4 (chaperonin containing TCP1 subunit 4)
- CCT5 (chaperonin containing TCP1 subunit 5)
- CCT6A (chaperonin containing TCP1 subunit 6A)
- CCT7 (chaperonin containing TCP1 subunit 7)
- CCT8 (chaperonin containing TCP1 subunit 8)
- CDK2 (cyclin dependent kinase 2)
- IGBP1 (immunoglobulin binding protein 1)
- MAPK13 (mitogen-activated protein kinase 13)
- MOB4 (MOB family member 4, phocein)
- MTREX (Mtr4 exosome RNA helicase)
- PFDN2 (prefoldin subunit 2)
- PFDN5 (prefoldin subunit 5)
- PFDN6 (prefoldin subunit 6)
- PPFIA1 (PPFI scaffold protein A1)
- PPME1 (protein phosphatase methylesterase 1)
- PPP2CA (protein phosphatase 2 catalytic subunit alpha)
- PPP2CB (protein phosphatase 2 catalytic subunit beta)
- PPP2R1A (protein phosphatase 2 scaffold subunit Aalpha)
- PPP2R1B (protein phosphatase 2 scaffold subunit Abeta)
- PPP2R2A (protein phosphatase 2 regulatory subunit Balpha)
- PPP2R2D (protein phosphatase 2 regulatory subunit Bdelta)
- PPP2R5C (protein phosphatase 2 regulatory subunit B'gamma)
- PPP2R5D (protein phosphatase 2 regulatory subunit B'delta)
- PPP2R5E (protein phosphatase 2 regulatory subunit B'epsilon)
- PRR14L (proline rich 14 like)
- RBM7 (RNA binding motif protein 7)
- S100A9 (S100 calcium binding protein A9)
- SERTAD4 (SERTA domain containing 4)
- SGO1 (shugoshin 1)
- SIKE1 (suppressor of IKBKE 1)
- SLMAP (sarcolemma associated protein)
- STRIP1 (striatin interacting protein 1)
- STRN (striatin)
- STRN3 (striatin 3)
- STRN4 (striatin 4)
- TCP1 (t-complex 1)
- UBC (ubiquitin C)
- VBP1 (VHL binding protein 1)
- VCP (valosin containing protein)
- ZCCHC8 (zinc finger CCHC-type containing 8)
- ZFYVE9 (zinc finger FYVE-type containing 9)
- ZNF512B (zinc finger protein 512B)
